Gene set: MP_ABNORMAL_DENTIN_DEVELOPMENT
Species: Mus musculus
Database: MSigDB 2026.2.Mm, Mammalian Phenotype Ontology
Description: any anomaly in the process whose specific outcome is the formation of dentin, the hard portion of the tooth surrounding the pulp, covered by enamel on the crown and cementum on the root; dentinogenesis begins prior to enamel formation and is initiated by the odontoblasts of the dental pulp; dentin is derived from the dental papilla of the tooth germ; after apposition of predentin and maturation into dentin, the cell bodies of the odontoblasts remain in the pulp inside the tooth, along its outer wall; unlike enamel, dentin continues to form throughout life and can be initiated in response to stimuli, such as tooth decay or attrition
Exact source: MP:0030542

Members (21):
- Smpd3 (sphingomyelin phosphodiesterase 3, neutral)
- Ostm1 (osteopetrosis associated transmembrane protein 1)
- Tcirg1 (T cell, immune regulator 1, ATPase, H+ transporting, lysosomal V0 protein A3)
- Dspp (dentin sialophosphoprotein)
- Tnn (tenascin N)
- Cpne7 (copine VII)
- Csf1 (colony stimulating factor 1 (macrophage))
- 4930453N24Rik (RIKEN cDNA 4930453N24 gene)
- Fam20c (FAM20C, golgi associated secretory pathway kinase)
- Notum (notum palmitoleoyl-protein carboxylesterase)
- Irx1 (Iroquois homeobox 1)
- Ssu2 (ssu-2 homolog)
- Bcl11b (B cell leukemia/lymphoma 11B)
- Dmp1 (dentin matrix protein 1)
- Alpl (alkaline phosphatase, liver/bone/kidney)
- Wnt10a (WNT family member 10A)
- Postn (periostin, osteoblast specific factor)
- Agpat2 (1-acylglycerol-3-phosphate O-acyltransferase 2)
- Col1a1 (collagen, type I, alpha 1)
- Pax9 (paired box 9)
- Sp3 (trans-acting transcription factor 3)
